decreased cellular asparagine level
Schizosaccharomyces pombe, PomBase single-locus phenotype annotations

A cell phenotype observed in the vegetative growth phase of the life cycle in which the amount of L-asparagine measured in the cell is lower than normal.

Identifier: FYPO:0002749
Synonyms: decreased cellular asparagine level during vegetative growth; decreased cellular L-asparagine level; decreased level of asparagine in cell; reduced cellular asparagine level; reduced level of asparagine in cell
Parent terms: is a decreased level of substance in cell during vegetative growth

Genes whose perturbation gives this phenotype (4):
- fnx1 (vacuolar amino acid transmembrane transporter Fnx1): fnx1delta (deletion, Substance quantification) PMID:18503766
- fnx2 (vacuolar amino acid transmembrane transporter Fnx2): fnx2delta (deletion, Substance quantification) PMID:18503766
- tsc1 (Rheb GAP, hamartin Tsc1): tsc1delta (deletion, Substance quantification) PMID:14718525
- tsc2 (Rheb GAP, tuberin Tsc2): tsc2delta (deletion, Substance quantification) PMID:14718525
